Organism: Homo sapiens
Source: Harmonizome dataset GWAS Catalog SNP-Phenotype Associations
Set type: phenotype
Association: gene-phenotype associations by manual GWAS curation
Measurement: genetic association by data aggregation from genome-wide association and other genetic association studies

Genes (9):
PNPLA3, LOC101929231, ST6GALNAC3, CCDC102B, GALNT13, LOC727993, SLC39A11, ADAMTS9, CELF2

Set: Liver enzyme levels (alanine transaminase)
Link: https://www.ebi.ac.uk/gwas/search?query=Liver enzyme levels (alanine transaminase)
